Organism: Bos taurus
Source: Gene Ontology annotations
Aspect: biological process
Evidence codes: IEA electronic annotation

Genes annotated directly (2):
- DCP1A: involved in, IEA
- NUDT12 (nudix hydrolase 12): involved in, IEA

Further genes annotated to more specific terms (9):
CNOT7, DCP1B, DCP2, DCPS, EDC3, EDC4, LSM1, PATL1, PATL2

GO term: mRNA methylguanosine-cap decapping
Cleavage of the 5'-methylguanosine-cap of an mRNA. The methylguanosine-cap is present at the 5'-end of eukaryotic mRNAs. Decapping inactivates translation initiation and promotes 5'-to-3' decay of mRNA.
Identifier: GO:0110156
Parent terms: is a mRNA metabolic process; is a RNA decapping
Child terms with annotated genes: deadenylation-dependent decapping of nuclear-transcribed mRNA (8); deadenylation-independent decapping of nuclear-transcribed mRNA (4)
